Organism: Homo sapiens
Source: Enrichr library COMPARTMENTS Curated 2025
Set type: proteins located in a subcellular compartment
Resource: https://compartments.jensenlab.org/Search

Genes (1000):
AADAC, ABCA12, ABCA2, ABCA3, ABCA6, ABCB10, ABCB7, ABCB8, ABCB9, ABCC4, ABCD1, ABHD12, ABHD17A, ABHD6, ABL1, ACAD11, ACBD3, ACER1, ACER2, ACER3, ADRA1A, ADRA1B, AFG1L, AFG3L2, AGPAT3,
AGPAT5, AGPS, AIFM1, AIFM2, ALAS2, ALG11, ALOX5, ALOX5AP, AMFR, AMPH, ANGEL1, ANKLE2, ANPEP, ANTXR1, ANTXR2, AP3S1, APEH, APOL2, APP, APPBP2, APPL1, AQP5, ARAP1, ARCN1, ARF4,
ARF6, ARFGEF1, ARFGEF2, ARFIP1, ARFIP2, ARHGAP10, ARHGAP21, ARHGAP26, ARL6, ARL8A, ARMC12, ARMH3, ARV1, ASAP1, ASAP2, ASPNAT, ATAD1, ATAD3A, ATG16L1, ATG9A, ATL2, ATL3, ATP13A3, ATP1B4, ATP5F1A,
ATP5MC3, ATP5MG, ATP5PD, ATP5PO, ATP6V0D1, ATP6V0D2, ATP6V1A, ATP6V1B2, ATP8B4, ATP9A, ATPSCKMT, ATRAID, AUP1, AZU1, B4GALNT2, B4GALT4, B4GALT6, BACE2, BAD, BAIAP2L2, BAIAP3, BAK1, BAX, BBS4, BBS5,
BBS7, BCL2L1, BID, BNIP3, BSCL2, C2CD5, C3AR1, CA4, CABP1, CABP7, CACNG2, CACNG8, CALN1, CALU, CALY, CAMLG, CASC3, CASD1, CAV2, CBX3, CCDC136, CCDC47, CCDC51, CCND2, CD109,
CD1E, CD274, CD3D, CDIP1, CDK5RAP3, CENPV, CEP131, CEPT1, CERS2, CERS3, CHCHD10, CHCHD6, CHEK2, CHMP2B, CHST10, CHST14, CHST7, CHSY3, CKMT1B, CLCC1, CLCN4, CLEC4D, CLEC4E, CLIP3, CLN5,
CLPTM1L, CLPX, CLSTN3, CLU, CNEP1R1, CNIH3, COA1, COA3, COA8, COG1, COG5, COQ10B, COQ2, COQ4, COQ5, CORO1C, COX11, COX16, COX18, COX20, COX6A2, COX7A1, CP, CPT1A, CRACR2A,
CREB3L4, CSPG5, CTDNEP1, CTNS, CXCR1, CYP11A1, CYP2A6, CYP2A7, CYP2C18, CYP4F2, CYP4F22, CYP4V2, CYP4Z1, CYP7A1, CYTH3, DAGLA, DAGLB, DBH, DCSTAMP, DCTN5, DDRGK1, DENND4C, DEPDC5, DEPTOR, DERL2,
DERL3, DGAT2, DHRS7, DHRS9, DHX37, DIPK2A, DISP3, DMAC1, DMTN, DNAJC16, DNAJC18, DNAJC30, DOLK, DPY19L3, DRD5, DTL, DUSP2, DUX4, DYNC1LI1, ECSIT, EEA1, EGF, EGFR, EHD2, EHD4,
EIF2AK3, ELOVL4, EMC1, EMC10, EMC2, EMC3, EMC4, EMC6, EMC7, ENO1, ENPEP, ENTPD2, ENTREP1, EPC1, EPHA4, EPHB1, ERAL1, ERBB2, ERGIC2, ERLIN1, ERLIN2, ERP44, ESYT1, ESYT2, ESYT3,
ETFDH, EXD2, EXOG, FABP5, FADS2, FAIM2, FAM20C, FAM8A1, FAR1, FAR2, FATE1, FBXL4, FCER1G, FCGR2A, FCMR, FFAR4, FICD, FIS1, FKRP, FKTN, FLCN, FLVCR2, FMO5, FNIP1, FOXO3,
FOXRED1, FRMPD3, FUNDC1, FUT6, FUT9, FZD7, G6PC1, G6PC3, GABARAP, GABRA2, GALNT1, GALNT10, GATA6, GATM, GBA1, GBP1, GCC2, GCHFR, GDNF, GHITM, GJA1, GLIPR1, GLIPR2, GNAQ, GNAS,
GNPTAB, GOLGA3, GOLGA7, GOLPH3L, GORASP2, GPAM, GPAT3, GPR108, GPR137, GPR137B, GPR137C, GPR143, GPR155, GPR88, GPRC5C, GPSM1, GRAMD1A, GRAMD1B, GRAMD2A, GRIA2, GRIA4, GRIN2C, GRIN2D, GRINA, GRK2,
GRK7, GRM6, GRN, GTF3C3, HACE1, HACL2, HADHB, HAS2, HAX1, HERPUD1, HHIP, HID1, HIP1, HIP1R, HLA-DMA, HLA-DMB, HOOK2, HPN, HPS6, HPSE, HS3ST3A1, HSD11B1, HSD17B12, HSD17B2, HSD17B7,
HSD3B7, HSP90B1, HSPA9, HTRA2, IFI27L2, IFI6, IFITM1, IFITM2, IFITM3, IKBIP, IL15RA, IL17RD, IL7R, INSR, IQGAP1, ITFG2, ITM2B, ITM2C, ITPRIP, IYD, JMY, KCNH1, KCNK12, KCNK16, KCNK6,
KDELR2, KDELR3, KIF1B, KIR2DL4, KLHDC2, KLHL12, KLHL41, KPNB1, KREMEN2, KRTCAP2, L2HGDH, LALBA, LAMTOR1, LAPTM4A, LAPTM4B, LAPTM5, LARGE1, LDAF1, LDHD, LEMD2, LETM1, LGR5, LITAF, LMBR1, LMBR1L,
LMBRD1, LNPK, LPCAT1, LPCAT2, LPCAT3, LRPPRC, LRRC59, LRRC8A, LRRC8E, LRRK2, LTC4S, LY96, LYPLA1, LYRM7, LYSMD3, LZTR1, MAJIN, MALL, MANEA, MAP4K2, MAPK8IP1, MAPKAP1, MARCHF2, MARCHF5, MBLAC2,
MBOAT2, MCM3AP, MCOLN1, MCU, MCUB, MCUR1, MEAK7, MFF, MFN1, MFSD1, MFSD8, MGAT4A, MGAT5, MGLL, MIA3, MICAL1, MICALL1, MICU1, MICU2, MIEF2, MIMS2, MINDY4, MIOS, MITD1, MITF,
MIURF, MMD2, MMGT1, MON2, MPC1L, MPDU1, MPV17L2, MRC1, MREG, MRPL10, MRPL13, MRPL16, MRPL17, MRPL3, MRPL33, MRPL4, MRPL49, MRPL58, MRPS17, MRPS18C, MRPS35, MRPS5, MS4A3, MSTO1, MTCH2,
MTERF3, MTFP1, MTG1, MTG2, MTMR4, MTOR, MUL1, MYO19, MYO1B, MYO5B, MYO7A, MYOC, MYORG, MYRF, NAA60, NANOS3, NAT8, NCALD, NCF4, NCKAP1L, NCLN, NCOA3, NCSTN, NDRG1, NDUFA7,
NDUFA9, NDUFAF2, NDUFAF3, NDUFAF6, NDUFB10, NDUFB11, NDUFB8, NDUFC2, NDUFS3, NDUFS4, NECAB3, NEU3, NEU4, NGRN, NHLRC1, NIPSNAP2, NKG7, NME3, NME6, NMNAT2, NNT, NOMO2, NOTCH3, NOX4, NPC1,
NPLOC4, NPRL3, NR3C2, NUDT9, NUP107, NUP205, NUP35, NUP93, NUP98, NUS1, OCA2, OMA1, OR51E2, OSBP, OTOF, OTULINL, OXA1L, P2RX4, PACSIN2, PANX3, PAQR4, PCSK7, PCSK9, PCYT1A, PDCD6,
PDE2A, PDZD8, PECR, PEDS1, PEF1, PEX10, PEX11A, PEX11B, PEX11G, PEX12, PEX13, PEX14, PEX16, PEX19, PEX26, PEX3, PEX6, PGAP1, PGAP2, PGAP3, PGAP4, PHB1, PHB2, PI4K2B, PI4KB,
PIGB, PIGBOS1, PIGF, PIGL, PIGT, PIGV, PIGX, PIGY, PIP4P2, PIP5K1C, PKD1L1, PKN1, PKP1, PLA2G4B, PLA2G4C, PLD3, PLD6, PLEKHN1, PLOD2, PLPP3, PLPP6, PLPP7, PMEL, PMEPA1, PML,
PMPCA, PNKD, POMGNT1, POMT1, PON3, PRCD, PRICKLE1, PRODH2, PSEN2, PTRH2, PXMP2, PXMP4, PYCARD, QSOX1, RAB10, RAB11FIP1, RAB11FIP4, RAB11FIP5, RAB15, RAB17, RAB24, RAB32, RAB33B, RAB38, RAB6B,
RAB8A, RANBP2, RAP1GAP, RAP2A, RASGRF2, RASGRP1, RASSF9, RCC1L, RCE1, RDH11, RDH13, RDH5, REP15, RER1, RET, RETREG1, RFFL, RFT1, RHBDF1, RHEB, RHOB, RHOC, RHOF, RHOT1, RHOT2,
RIC3, RINT1, RIPOR1, RMC1, RMDN3, RND3, RNF103-CHMP3, RNF125, RNF139, RNF144B, RNF186, RNF26, RNF43, ROMO1, RPE65, RPN1, RPS27A, RPS3, RPS6KB1, RPTOR, RRAGA, RRAGC, RSAD2, RTN1, RTN3,
RTN4, RTN4IP1, RUBCNL, SARAF, SC5D, SCAMP2, SCAMP5, SCAP, SCD, SCD5, SCNN1A, SCO1, SCO2, SCRN1, SCYL1, SDHA, SDHD, SDR16C5, SEC23A, SEC24D, SEH1L, SELENOK, SELENON, SELENOP, SEMA4C,
SEPHS1, SERPINA5, SFXN1, SGK1, SGSM1, SH3BP5, SH3GLB1, SHMT2, SIDT2, SIK2, SIRT1, SLA2, SLC15A4, SLC16A11, SLC17A3, SLC17A5, SLC17A6, SLC22A14, SLC22A17, SLC22A4, SLC25A12, SLC25A13, SLC25A17, SLC25A22, SLC25A26,
SLC25A33, SLC25A39, SLC25A4, SLC25A46, SLC25A51, SLC26A11, SLC26A9, SLC27A2, SLC27A4, SLC27A5, SLC2A6, SLC30A1, SLC30A10, SLC30A5, SLC30A6, SLC30A9, SLC31A1, SLC31A2, SLC35A2, SLC35A3, SLC35A4, SLC35A5, SLC35C1, SLC35D2, SLC35F1,
SLC35F6, SLC35G1, SLC35G2, SLC37A1, SLC37A2, SLC37A3, SLC37A4, SLC38A7, SLC38A9, SLC39A14, SLC39A4, SLC39A7, SLC39A8, SLC39A9, SLC41A3, SLC44A1, SLC45A2, SLC49A4, SLC51A, SLC5A7, SLC66A1, SLC6A4, SLC9A3, SLC9A5, SLC9A8,
SLCO1B1, SMAD1, SMAD3, SMDT1, SMIM20, SMIM26, SMIM30, SNF8, SNX1, SNX10, SNX16, SNX17, SNX2, SNX3, SNX33, SNX4, SNX5, SNX6, SNX8, SNX9, SOAT2, SORT1, SPAAR, SPACA3, SPACA4,
SPAG9, SPARC, SPART, SPAST, SPATA18, SPATA19, SPHK1, SPINK5, SPPL2B, SPPL3, SPTBN5, SPTSSA, SQLE, SRC, SRD5A3, SRI, SSR2, SSR3, SSR4, ST3GAL2, ST6GAL1, ST6GALNAC1, ST8SIA2, STARD13, STEAP2,
STIM1, STIMATE, STK26, STOM, STOML2, STT3B, STX18, SUN5, SYBU, SYNJ2BP, SZT2, TBC1D5, TBC1D7, TBL2, TBXAS1, TECPR1, TECR, TFE3, TFEB, TIGAR, TIMM29, TIMM44, TIMM50, TM4SF20, TM4SF5,
TM6SF2, TMBIM4, TMBIM6, TMC8, TMCO1, TMED3, TMEM106B, TMEM11, TMEM115, TMEM126A, TMEM147, TMEM14A, TMEM150C, TMEM160, TMEM163, TMEM168, TMEM170A, TMEM174, TMEM175, TMEM177, TMEM178A, TMEM18, TMEM184A, TMEM192, TMEM208,
TMEM223, TMEM238L, TMEM242, TMEM260, TMEM33, TMEM39A, TMEM41B, TMEM63B, TMEM65, TMEM67, TMEM68, TMEM70, TMEM79, TMEM86A, TMEM87A, TMEM9, TMEM94, TMEM97, TMEM9B, TMF1, TMPO, TMPRSS3, TMTC2, TMX1, TMX2,
TMX3, TNFRSF1A, TOMM34, TOR1AIP2, TPCN2, TPST1, TRABD, TRABD2A, TRABD2B, TRAM1, TRAP1, TREX1, TRIM13, TRIM27, TRIM37, TRIP11, TSC1, TSC2, TSPAN32, TSPO2, TTC19, TXLNG, TXNL4A, TYMS, TYR,
TYRO3, UBA5, UBE2Z, UBXN1, UBXN6, UBXN7, UBXN8, UFD1, UGCG, UGT1A1, UGT1A6, UGT2B28, UGT2B7, UGT3A1, UQCC1, UQCC3, UQCC5, UQCRC2, UQCRFS1, USP17L2, USP19, VAMP8, VAPB, VASN, VDAC1,
VKORC1L1, VMA12, VMA22, VOPP1, VPS13A, VPS25, VPS26A, VPS28, VPS33A, VPS35, VPS36, VPS37B, VPS37C, VPS41, VPS4B, VPS51, VPS54, VRK2, WASHC2A, WDFY3, WDR11, WDR41, WDR81, WDR83OS, WDR91,
WHAMM, WNT1, WNT3A, WNT4, WNT5A, WNT7A, WTAP, XBP1, XK, XXYLT1, XYLT1, YME1L1, ZDHHC1, ZDHHC11, ZDHHC17, ZDHHC19, ZDHHC5, ZFYVE1, ZFYVE28, ZFYVE9, ZNF260, ZNF354C, ZNF547, ZNRF2, ZNRF4

Set: ORGANELLE MEMBRANE
